Disease: hyperparathyroidism
Species: Rattus norvegicus
Database: Rat Genome Database disease ontology annotations
Description: A parathyroid gland disease characterized by an overactivity of the parathyroid glands, leading to an excess of parathyroid hormone in the body.
Identifier: DOID:13543
Parent terms: is a parathyroid gland disease
Child terms with annotated genes: primary hyperparathyroidism (10); secondary hyperparathyroidism (16); Transient Neonatal Hyperparathyroidism (1)
Evidence codes: ISO sequence orthology; ISS sequence or structural similarity

Genes annotated directly (14):
- Alpl (alkaline phosphatase, biomineralization associated): ISO from ClinVar PMID:10332035
- Casr (calcium-sensing receptor): ISO from CTD PMID:11589681; ISO PMID:12671052; ISO from ClinVar PMID:19179454; 1 more
- Ccnd1 (cyclin D1): ISO from CTD PMID:21541686
- Cdc73 (cell division cycle 73): ISO PMID:12434154; ISS from MouseDO
- Cyp27b1 (cytochrome P450, family 27, subfamily b, polypeptide 1): ISO PMID:11416220
- Foxg1 (forkhead box G1): ISO from ClinVar PMID:19564653
- Gata3 (GATA binding protein 3): ISO from ClinVar PMID:14985365
- Gnas (GNAS complex locus): ISO from ClinVar PMID:11600516
- Men1 (menin 1): ISO PMID:16563611; ISO from ClinVar PMID:20566584; ISS from MouseDO
- Met (MET proto-oncogene, receptor tyrosine kinase): ISO from ClinVar PMID:25741868
- Myc (MYC proto-oncogene, bHLH transcription factor): ISO PMID:17047023
- Prelp (proline and arginine rich end leucine rich repeat protein): ISO from ClinVar PMID:25741868
- Pth1r (parathyroid hormone 1 receptor): ISO from CTD PMID:11014383
- Trpv6 (transient receptor potential cation channel, subfamily V, member 6): ISO from ClinVar PMID:25741868

Further genes annotated to more specific terms (18):
Mir30e, Zfx, Kl, Gcm2, Pin1, Vdr, Abcg2, Eng, Crp, Pth, Ccn6, Ptger2, Tnfrsf11b, Ptgs2, Il6, Cdkn1b, Col4a4, Acp5
